Telomere Extension By Telomerase
Homo sapiens, Harmonizome dataset Reactome Pathways 2024

Link: https://reactome.org/PathwayBrowser/#/R-HSA-171319
Set type: pathway
Association: protein-pathway associations from curated pathways
Measurement: association by literature curation

Genes (23):
- ACD (ACD shelterin complex subunit and telomerase recruitment factor)
- ANKRD28 (ankyrin repeat domain 28)
- CCNA1 (cyclin A1)
- CCNA2 (cyclin A2)
- CDK2 (cyclin dependent kinase 2)
- DKC1 (dyskerin pseudouridine synthase 1)
- GAR1 (GAR1 ribonucleoprotein)
- NHP2 (NHP2 ribonucleoprotein)
- NOP10 (NOP10 ribonucleoprotein)
- PIF1 (PIF1 5'-to-3' DNA helicase)
- POT1 (protection of telomeres 1)
- PPP6C (protein phosphatase 6 catalytic subunit)
- PPP6R3 (protein phosphatase 6 regulatory subunit 3)
- RTEL1 (regulator of telomere elongation helicase 1)
- RUVBL1 (RuvB like AAA ATPase 1)
- RUVBL2 (RuvB like AAA ATPase 2)
- SHQ1 (SHQ1, H/ACA ribonucleoprotein assembly factor)
- TERF1 (telomeric repeat binding factor 1)
- TERF2 (telomeric repeat binding factor 2)
- TERF2IP (TERF2 interacting protein)
- TERT (telomerase reverse transcriptase)
- TINF2 (TERF1 interacting nuclear factor 2)
- WRAP53 (WD repeat containing antisense to TP53)
